Set: TRIF-mediated Programmed Cell Death R-HSA-2562578
Species: Homo sapiens
Database: Enrichr library Reactome 2022
Set type: genes taking part in a curated pathway
Resource: https://reactome.org/download-data

Genes (9):
LY96, CASP8, TMED7-TICAM2, TLR4, RIPK3, RIPK1, TICAM1, NDUFA2, FADD
